Relations of Homo sapiens POU3F3 in MSigDB transcription factor motif sets, through Pathway Commons

POU3F3 has its expression controlled by AR; CDX2; CEBPA; FOXC1; FOXD1; FOXD3; FOXF2; FOXN1; FOXO4; GABPA; GABPB2; GTF2A1; GTF2A2; HNF1A; IL10; LEF1; MAZ; MEIS1; MYOD1; MYOG; PAX4; PAX5; PCBP1; RREB1; SPZ1.
POU3F3 has its expression controlled by STAT4; STAT6; TCF3; TGIF1; ZBTB14.